Organism: Homo sapiens
Source: Harmonizome dataset Pathway Commons Protein-Protein Interactions
Set type: interacting protein
Association: protein-protein associations from low-throughput or high-throughput protein-protein interaction data
Measurement: association by data aggregation

Genes (366):
AAK1, ABL1, ABL2, ACOX3, ACTB, ACTG1, ACTN4, ACVR1, ACVR1B, ACVR2B, ADAM28, ADCK1, ADK, AFF4, AHRR, AIFM1, AKAP8L, ALDOA, ALK, ALPK3, ANAPC5, ANAPC7, ANP32A, ANXA2, AP2A1,
AP2B1, AP2M1, ARAF, ATAD3B, ATF2, ATP5F1A, ATP5F1B, ATP5F1C, AURKA, AURKB, AZI2, BAG2, BAG5, BCR, BIRC2, BMP2K, BMPR1A, BRAF, BRCA1, BRD3, BRD4, BTK, C1QBP, C2CD5, CAD,
CALM1, CAMK2B, CAMK2D, CAMK2G, CAMKK2, CAPZA1, CAPZB, CCNH, CCT2, CCT3, CCT4, CCT5, CCT6A, CCT7, CCT8, CDC37, CDK1, CDK12, CDK13, CDK2, CDK5, CDK7, CDK9, CFL2, CHUK,
CLK1, CLTC, CNOT9, COPS5, COQ8A, CORO1C, CPVL, CSK, CSNK1A1, CSNK1D, CSNK1E, CSNK1G3, CSNK2A1, CSNK2A2, CSNK2B, DBN1, DCK, DCTPP1, DDB1, DDR1, DLG1, DNAJA1, DNAJA3, DNAJB1, DNAJB4,
DNAJC7, DOK1, DOK2, DYRK1A, EEF1A2, EIF2AK1, EIF2AK4, EIF3J, EPHA7, EPHB1, EPHB2, EPHB4, EPPK1, ERC1, FASN, FER, FGFR1, FLNA, FRYL, FYN, G3BP1, GAB1, GAK, GAPDH, GAPVD1,
GFPT1, GNAI2, GNAI3, GNB1, GNB2, GRAMD1A, GSK3A, GSK3B, GTF2I, H4C6, HAX1, HCK, HIPK1, HNF4A, HNRNPH1, HNRNPU, HRNR, HSP90AA1, HSP90AB1, HSPA1L, HSPA2, HSPA4, HSPA5, HSPA6, HSPA8,
HSPA9, IARS1, IKBKB, IKBKG, IL1B, INPPL1, IQGAP1, IQGAP2, IRAK1, JAK1, JAK2, KIT, LGALS7B, LIMA1, LIMK1, LIMK2, LONP1, LSM14A, LYN, MAP2K2, MAP2K3, MAP2K4, MAP2K5, MAP2K6, MAP2K7,
MAP3K11, MAP3K2, MAP3K4, MAP3K5, MAP3K7, MAP4K2, MAP4K5, MAPK1, MAPK10, MAPK11, MAPK14, MAPK3, MAPK6, MAPK8, MAPK9, MARK1, MARK2, MARK3, MARK4, MARS1, MATR3, MBP, MCC, MELK, MLLT1,
MNAT1, MPRIP, MTOR, MYH10, MYH9, MYL12A, MYL6, MYLK2, MYO1A, MYO1B, MYO1C, MYO1D, MYO6, NCK2, NEDD4, NEDD4L, NEK11, NEK9, NFKBIA, NLK, NQO2, NTRK1, NUDC, PAK4, PDE4A,
PDHA1, PDPK1, PDRG1, PFDN1, PFDN2, PFDN4, PFDN5, PFDN6, PFKL, PHGDH, PIH1D1, PIP4K2C, PKM, PKMYT1, PKN1, PKN3, PLK4, PLOD1, PPP1CA, PPP1CC, PPP1R12A, PPP2CA, PPP2R1A, PPP2R1B, PPP2R5A,
PPP2R5D, PRKAA1, PRKAB1, PRKAB2, PRKACA, PRKCA, PRKCB, PRKCD, PRKCQ, PRKD2, PRKDC, PTK2, PTK2B, PTPN18, PYGM, RAC1, RAC2, RAI14, RCAN1, RIPK1, RIPK2, RNF126, RPAP3, RPL23, RPS16,
RPS27, RPS27L, RPS6KA1, RPS6KA2, RPS6KA3, RUVBL1, RUVBL2, S100A7, S100A8, SACK1A, SCIN, SCO2, SCRIB, SEC16A, SHC1, SIK2, SIK3, SLC25A5, SLC25A6, SLK, SMARCC2, SMURF1, SPAG9, SPEG, SPTAN1,
SPTBN1, SQSTM1, SRC, SRRM2, SSB, ST13, ST13P4, STK16, STUB1, SUGT1, SYK, TANK, TAOK1, TAOK3, TBK1, TBKBP1, TCP1, TEC, TESK2, TFG, TGFBR1, TIMM50, TMEM94, TMOD3, TMX1,
TNFRSF14, TNIK, TNK1, TNK2, TOM1L1, TRAF6, TRAF7, TTN, TUBA1A, TUBA1B, TUBA3C, TUBB, TUBB2B, TUBB3, TUBB4A, TUBB6, TYK2, UACA, UBA52, UBB, UBC, UBL4A, ULK3, URI1, UXT,
VBP1, VCP, VIM, VWF, WEE1, WNK1, XIAP, XPOT, YES1, YWHAB, YWHAE, YWHAG, YWHAH, YWHAQ, YWHAZ, ZBTB16

Set: MAP3K3
mitogen-activated protein kinase kinase kinase 3. This gene product is a 626-amino acid polypeptide that is 96.5% identical to mouse Mekk3. Its catalytic domain is closely related to those of several other kinases, including mouse Mekk2, tobacco NPK, and yeast Ste11. Northern blot analysis revealed a 4.6-kb transcript that appears to be ubiquitously expressed. This protein directly regulates the stress-activated protein kinase (SAPK) and extracellular signal-regulated protein kinase (ERK) pathways by activating SEK and MEK1/2 respectively; it does not regulate the p38 pathway. In cotransfection assays, it enhanced transcription from a nuclear factor kappa-B (NFKB)-dependent reporter gene, consistent with a role in the SAPK pathway. Alternatively spliced transcript variants encoding distinct isoforms have been observed. [provided by RefSeq, Jul 2008] (NCBI Entrez Gene Database, 4215)
Link: http://www.ncbi.nlm.nih.gov/gene/4215
